# Silver-Russell Syndrome 4

Organism: Homo sapiens
Source: Rat Genome Database disease ontology annotations
Evidence codes: IAGP association of genotype and phenotype

Silver-Russell syndrome caused by heterozygous mutation in the PLAG1 gene on chromosome 8q12.

Genes annotated directly (1):
- PLAG1 (PLAG1 zinc finger): IAGP from ClinVar; IAGP from OMIM; IAGP from ClinVar PMID:25741868

Identifier: DOID:9002587
Synonyms: SRS4
Parent terms: is a Silver-Russell syndrome
